Organism: Homo sapiens
Source: Harmonizome dataset GeneRIF Biological Term Annotations
Set type: biological term
Association: gene-biological term associations from literature-supported statements describing functions of genes
Measurement: association by literature curation

Genes (27):
- SOCS1 (suppressor of cytokine signaling 1)
- BST2 (bone marrow stromal cell antigen 2)
- SEC61A1 (SEC61 translocon subunit alpha 1)
- TMPRSS2 (transmembrane serine protease 2)
- TLR4 (toll like receptor 4)
- IRF3 (interferon regulatory factor 3)
- HSPA5 (heat shock protein family A (Hsp70) member 5)
- CTSL (cathepsin L)
- HMOX1 (heme oxygenase 1)
- CTSB (cathepsin B)
- NEDD4 (NEDD4 E3 ubiquitin protein ligase)
- ISG15 (ISG15 ubiquitin like modifier)
- STAT1 (signal transducer and activator of transcription 1)
- TSG101 (tumor susceptibility 101)
- TPCN1 (two pore segment channel 1)
- CD209 (CD209 molecule)
- NPC1 (NPC intracellular cholesterol transporter 1)
- CLEC4M (C-type lectin domain family 4 member M)
- IQGAP1 (IQ motif containing GTPase activating protein 1)
- KIR2DS3 (killer cell immunoglobulin like receptor, two Ig domains and short cytoplasmic tail 3)
- PRKRA (protein activator of interferon induced protein kinase EIF2AK2)
- RIGI (RNA sensor RIG-I)
- MBL2 (mannose binding lectin 2)
- CLEC4G (C-type lectin domain family 4 member G)
- KIR2DS1 (killer cell immunoglobulin like receptor, two Ig domains and short cytoplasmic tail 1)
- TOP1 (DNA topoisomerase I)
- TPCN2 (two pore segment channel 2)

Gene set: ebola
